NPM3 (Homo sapiens): relations recorded in MSigDB transcription factor motif sets

NPM3 has its expression controlled by AR; CEBPG; FOXO4; FOXQ1; PAX8; POU1F1; POU2F1; SP1; SRF.